quinolinate catabolic process
Pseudomonas aeruginosa PAO1, Gene Ontology annotations

The chemical reactions and pathways resulting in the breakdown of quinolinate, the anion of quinolinic acid, also known as 2,3-pyridinedicarboxylic acid.

Identifier: GO:0034213
Synonyms: quinolinate breakdown; quinolinate catabolism; quinolinate degradation
Parent terms: is a dicarboxylic acid catabolic process; is a quinolinate metabolic process; is a pyridine-containing compound catabolic process
Aspect: biological process
Evidence codes: IBA biological aspect of ancestor

Genes annotated directly (1):
- nadC (nicotinate-nucleotide pyrophosphorylase): involved in, IBA
